# transcription initiation-coupled chromatin remodeling

Organism: Saccharomyces cerevisiae S288C
Source: Gene Ontology annotations
Aspect: biological process
Evidence codes: IBA biological aspect of ancestor; IEA electronic annotation; IMP mutant phenotype

An epigenetic mechanism of regulation of gene expression that involves chromatin remodeling to capacitate gene expression by either modifying the chromatin fiber, the nucleosomal histones, or the DNA.

Genes annotated directly (7):
- ELF1 (Elf1p): involved in, IMP PMID:16260625
- SET3 (histone-binding protein SET3): acts upstream of or within, IMP PMID:35579426
- SNF2 (SWI/SNF catalytic subunit SNF2): involved in, IMP PMID:12419247; IEA
- SPT16 (chromatin-remodeling protein SPT16): involved in, IMP PMID:40405832
- SWD3 (Swd3p): involved in, IBA
- SWR1 (chromatin-remodeling protein SWR1): involved in, IMP PMID:14645854
- YTA7 (chromatin segregase YTA7): involved in, IBA

Identifier: GO:0045815
Synonyms: chromatin-mediated maintenance of transcription; epigenetic maintenance of chromatin in transcription-competent conformation; maintenance of chromatin in transcription-competent conformation; transciptional initiation-coupled chromatin remodeling; transcription initiation coupled chromatin remodeling; transcription initiation coupled chromatin remodelling
Parent terms: is a positive regulation of gene expression, epigenetic; part of transcription initiation at RNA polymerase II promoter
